Organism: Homo sapiens
Source: Enrichr library Rare Diseases GeneRIF ARCHS4 Predictions
Set type: genes associated with a disease
Resource: https://www.ncbi.nlm.nih.gov/gene/about-generif

Genes (200):
ABI3BP, ABL1, ACTN1, ADAM33, ADAMTS12, ADAMTS2, ADAMTSL1, ADGRA2, AFAP1, ALDH1L2, ANGPTL2, ANTXR1, ANXA6, ARHGEF17, ATP2B4, BGN, BMP1, C1R, C1S, CALD1, CALU, CAV1, CAVIN1, CCDC80, CCN1,
CCN2, CD151, CD248, CDC42BPB, CDH11, CEMIP, CHPF2, CKAP4, CLIC4, CLMP, CNN1, CNOT12, COL12A1, COL14A1, COL15A1, COL16A1, COL1A1, COL1A2, COL3A1, COL4A2, COL5A1, COL5A2, COL6A1, COL6A2, COL6A3,
COL8A1, COPZ2, CREB3L1, CRIM1, CRTAP, CSRP1, CTHRC1, CYBRD1, CYTH3, DAB2, DDR2, EFEMP2, EHD2, ELN, EMILIN1, EPAS1, EVC, EXT1, FBLN2, FBLN5, FBN1, FERMT2, FKBP10, FKBP9, FLNA,
FN1, FNDC3B, FRMD6, FSTL1, GALNT10, GAS6, GNG12, GPC1, GPX8, H6PD, HDLBP, HEG1, HTRA1, IGFBP4, IGFBP6, IGFBP7, IRAG1, ISLR, ITGA11, ITGB1, ITGB5, ITGBL1, JCAD, KANK2, KIRREL1,
LAMA2, LAMA4, LAMB1, LAMB2, LAMC1, LATS2, LMO7, LOX, LOXL1, LOXL2, LPAR1, LRP1, LRP10, LTBP1, LTBP2, MARVELD1, MFGE8, MICAL2, MMP14, MMP2, MRC2, MRGPRF, MXRA5, MXRA7, MXRA8,
MYH9, MYL9, MYLK, MYO1C, MYOF, NDST1, NEK7, NFATC4, NIBAN2, NID1, NID2, NOTCH2, NTN4, OSMR, PALLD, PALM2AKAP2, PAMR1, PARVA, PCDHGB5, PCOLCE, PDGFRB, PDLIM7, PLOD1, PODN, POFUT2,
POSTN, PRRX1, PTK7, PXDC1, PXDN, RAB11FIP5, RCN3, RECK, RPS6KA2, RRAS, RRBP1, SASH1, SCARF2, SEC24D, SEC61A1, SERPINH1, SH3BP4, SH3PXD2A, SH3PXD2B, SLC12A4, SLIT3, SMTN, SNX33, SPARC, SSC5D,
SVEP1, SYDE1, TAGLN, TBC1D2B, TEAD1, TGFB1I1, THBS1, THBS2, TIMP2, TLN1, TNS1, TNS2, TPM2, TPM4, TRAM2, TRIO, TSPAN9, TUBB6, TWIST2, VASN, VCL, VEGFC, WNT5B, ZCCHC24, ZNF469

Gene list: Loeys-Dietz syndrome
